Organism: Rattus norvegicus
Source: Gene Ontology annotations
Aspect: biological process
Evidence codes: IBA biological aspect of ancestor

Genes annotated directly (3):
- Actr3 (actin related protein 3): involved in, IBA
- Actr3b (actin related protein 3B): involved in, IBA
- Arpc2 (actin related protein 2/3 complex, subunit 2): involved in, IBA

GO term: actin cortical patch organization
A process that is carried out at the cellular level and results in the assembly, arrangement of constituent parts, or disassembly of an actin cortical patch, a discrete actin-containing structure found at the plasma membrane in cells, at sites of endocytosis.
Identifier: GO:0044396
Synonyms: actin cortical patch organisation
Parent terms: is a cellular component organization; part of cortical actin cytoskeleton organization
